Organism: Drosophila melanogaster
Source: Alliance of Genome Resources curated wild-type expression

Genes expressed here (7):
- Gr22b (Gustatory receptor 22b): (third instar larval stage, in situ reporter) PMID:27486388
- Gr32a (Gustatory receptor 32a): (third instar larval stage, in situ reporter) PMID:27486388
- Gr33a (Gustatory receptor 33a): (third instar larval stage, in situ reporter) PMID:27486388; (third instar larval stage, in situ reporter) PMID:27555807
- Gr39a (Gustatory receptor 39a): (third instar larval stage, in situ reporter) PMID:27486388
- Gr39b (Gustatory receptor 39b): (third instar larval stage, in situ reporter) PMID:27486388
- Gr66a (Gustatory receptor 66a): (third instar larval stage, in situ reporter) PMID:27486388; (third instar larval stage, in situ reporter) PMID:27555807
- Gr93c (Gustatory receptor 93c): (third instar larval stage, in situ reporter) PMID:27486388

Structure: larval posterior pharyngeal gustatory receptor neuron PP1
Gustatory receptor neuron PP1 of the larval posterior pharyngeal sense organ. There is one of these cells per hemisphere and it expresses Gr33a, Gr66a, Gr32a, Gr22b, Gr39a.a and Gr39b.
Identifier: FBbt:00047440
Synonyms: GRN PP1; larval gustatory receptor neuron of the hypopharyngeal organ PP1
Parent terms: is a larval gustatory receptor neuron of the posterior pharyngeal sense organ
